Organism: Xenopus tropicalis
Source: Gene Ontology annotations
Aspect: molecular function
Evidence codes: IEA electronic annotation

Genes annotated directly (1):
- pepd (peptidase D): enables, IEA

GO term: proline dipeptidase activity
Catalysis of the reaction: H2O + a dipeptide with proline at the C-terminal = L-proline + a standard alpha amino acid.
Identifier: GO:0102009
Parent terms: is a dipeptidase activity
